GO term: endothelial cell apoptotic process
Species: Gallus gallus
Database: Gene Ontology annotations
Description: Any apoptotic process in an endothelial cell. An endothelial cell comprises the outermost layer or lining of anatomical structures and can be squamous or cuboidal.
Identifier: GO:0072577
Synonyms: apoptosis of endothelial cells; endothelial cell programmed cell death by apoptosis; killing of endothelial cells; programmed cell death of endothelial cells by apoptosis; programmed cell death, endothelial cells
Parent terms: is a apoptotic process
Aspect: biological process
Evidence codes: IEA electronic annotation

Genes annotated directly (1):
- BMPR2 (bone morphogenetic protein receptor type 2): involved in, IEA
